Gene set: amniotic cell line
Species: Homo sapiens
Database: Harmonizome dataset TISSUES Text-mining Tissue Protein Expression Evidence Scores
Set type: tissue
Association: protein-tissue associations from automated text-mining of biomedical literature
Measurement: association by text-mining

Genes (250):
IFNA1, IFNA2, IFNGR1, PTGS2, NANOG, MX1, IL1B, KAT5, IFNGR2, BAG3, IFNB1, HYI, NAMPT, IFNA7, PLA2G4A, IFNA6, FSD1, PKNOX1, IFNAR2, NES, REV3L, IFNA10, HMGB3, EIF3K, IFNA4,
CHKB, CDK10, IFNA8, CD44, STOM, SOX2, HLA-G, TNF, STAT1, PTPA, CD38, EIF3H, DUT, IFI44, CD34, KRT3, AQP8, IFNAR1, CHPT1, GPR132, KPNA1, MTA3, KLK11, PCYT1B, IFNE,
AQP3, CXCR5, EGFR, IFNL3, FLT3, IL3, KLF4, MCM2, DAZL, TKFC, CDK5R1, IFNL2, PLA2G6, AQP11, CEPT1, GAB1, PDCL2, EIF2AK1, LYPLA1, CD3G, EIF2AK2, PLA2G1B, NTF3, SMPD1, BCL6,
CD40, PMCH, KITLG, IL32, PARP1, MTNR1A, TLR6, TNFSF10, IFNG, HOXB8, CPSF4, TNFRSF9, LYL1, LY9, SOS1, EPO, DEFB103A, SOX17, COL7A1, IL7, BACH2, UCHL3, CD70, MTNR1B, TLR10,
ALPP, ALPG, EPM2A, ALPL, TGFB1, IL4, TRO, H2AX, CXCL12, B2M, THY1, FZD9, CD55, IL2, DEFB103B, IFNL1, GDF9, CARM1, CNTN1, TGFBR2, CD59, PLA2G2D, TGM1, SOCS3, BCL2,
EIF2AK4, STYK1, IFIT1, STAT5A, CSF2, PTGDS, SYK, BDNF, CD27, GJB2, ETV1, ACTB, SYCP3, PTPRC, PSIP1, GPR83, SP100, ANXA3, ACTG2, TGFBR1, ACTG1, AICDA, FCER1G, CSTA, PCYT1A,
ITLN1, SLC35B2, CREB1, CD4, RUNX1, HBB, HSPA4, ALB, PTPRN2, TP53, IL6, ACTA2, SNAI1, CD9, PITX3, KLF1, ACP2, ACVR2A, PGAM1, TCF12, ACVR1B, RAG1, CNTF, IGHV4-39, IL7R,
RAD50, RAG2, PHGDH, DLL1, CYP1A1, S1PR3, MX2, IRF1, GUK1, NFKB1, CCL1, DGAT1, S1PR2, IFNA21, IFNA17, PML, H2BC26, H2BC18, H2BC9, H2BC5, H2BC1, BTC, PTGS1, H2BC7, H2BC4,
POU5F1, ZP3, TCF4, STAT2, FPR2, FLT1, KRT7, A1BG, SLPI, IL21, AURKA, RAF1, TYK2, RAB27A, NEFM, CD200, CDIPT, IL21R, CCNF, SMPD2, SRC, GRK2, ID3, CD40LG, S1PR1,
MATK, ARHGEF1, CRK, IGF2, UMOD, PPP2CA, CX3CL1, PROM1, LIG3, NOTCH2NLA, TGFB3, CCN1, CEBPB, NOTCH2, MMUT, FGF2, PPARG, CXCL8, NOG, CDH1, KRT19, TLR1, PSMA7, GDNF, MGAM
